Organism: Candidozyma auris
Source: Gene Ontology annotations
Aspect: cellular component
Evidence codes: IEA electronic annotation

Genes annotated directly (3):
- CJI97_003487: part of, IEA
- CJI97_001466: part of, IEA
- CJI97_002434: part of, IEA

GO term: transcription factor TFIID complex
A complex composed of TATA binding protein (TBP) and TBP associated factors (TAFs); the total mass is typically about 800 kDa. Most of the TAFs are conserved across species. In TATA-containing promoters for RNA polymerase II (Pol II), TFIID is believed to recognize at least two distinct elements, the TATA element and a downstream promoter element. TFIID is also involved in recognition of TATA-less Pol II promoters. Binding of TFIID to DNA is necessary but not sufficient for transcription initiation from most RNA polymerase II promoters.
Identifier: GO:0005669
Parent terms: is a RNA polymerase II transcription regulator complex; part of RNA polymerase II, holoenzyme
